Set: Fetal Development-L2-Liver-Hepatoblasts
Species: Homo sapiens
Database: Enrichr library Azimuth 2023
Set type: marker genes of a cell type
Resource: https://azimuth.hubmapconsortium.org/

Genes (9):
- HBA1 (hemoglobin subunit alpha 1)
- IGF2 (insulin like growth factor 2)
- AHSG (alpha 2-HS glycoprotein)
- APOA1 (apolipoprotein A1)
- AFP (alpha fetoprotein)
- SERPINA1 (serpin family A member 1)
- APOA2 (apolipoprotein A2)
- APOB (apolipoprotein B)
- HBG2 (hemoglobin subunit gamma 2)
